Dusp10
Mus musculus, miEAA, miRTarBase mature

microRNAs (4):
mmu-miR-1192, mmu-miR-129-5p, mmu-miR-450a-5p, mmu-miR-495-3p
